OPN1SW (Homo sapiens): relations recorded in curated interaction databases

OPN1SW interacts with ANKRD13D (BioGRID) [PMID 33961781]; HSPA8 (BioGRID) [PMID 33961781]; MFF (IntAct/BioGRID) [PMID 32296183].